phosphate ion binding (GO:0042301)
Homo sapiens, miEAA, GO Annotations indirect mature

microRNAs (287):
hsa-let-7d-3p, hsa-miR-1-3p, hsa-miR-106a-3p, hsa-miR-106a-5p, hsa-miR-122-5p, hsa-miR-1236-3p, hsa-miR-124-3p, hsa-miR-124-5p, hsa-miR-1253, hsa-miR-1261, hsa-miR-1296-5p, hsa-miR-1298-3p, hsa-miR-1303, hsa-miR-1304-3p, hsa-miR-1307-3p, hsa-miR-130a-3p, hsa-miR-130b-3p, hsa-miR-1321, hsa-miR-1323, hsa-miR-1324, hsa-miR-133a-3p, hsa-miR-136-3p, hsa-miR-1468-3p, hsa-miR-147a, hsa-miR-155-5p,
hsa-miR-16-5p, hsa-miR-17-5p, hsa-miR-181c-3p, hsa-miR-1827, hsa-miR-186-5p, hsa-miR-1910-3p, hsa-miR-1910-5p, hsa-miR-192-5p, hsa-miR-193b-3p, hsa-miR-196a-5p, hsa-miR-19a-3p, hsa-miR-19b-3p, hsa-miR-203a-3p, hsa-miR-204-3p, hsa-miR-20a-3p, hsa-miR-20a-5p, hsa-miR-20b-3p, hsa-miR-2113, hsa-miR-2114-5p, hsa-miR-2115-3p, hsa-miR-2116-5p, hsa-miR-214-3p, hsa-miR-217-5p, hsa-miR-22-5p, hsa-miR-223-5p,
hsa-miR-2276-5p, hsa-miR-2355-5p, hsa-miR-23a-3p, hsa-miR-2467-3p, hsa-miR-26b-5p, hsa-miR-29c-3p, hsa-miR-301a-3p, hsa-miR-301b-3p, hsa-miR-302c-5p, hsa-miR-30a-3p, hsa-miR-30d-3p, hsa-miR-30d-5p, hsa-miR-30e-3p, hsa-miR-30e-5p, hsa-miR-3125, hsa-miR-3134, hsa-miR-3150b-3p, hsa-miR-3153, hsa-miR-3154, hsa-miR-3160-3p, hsa-miR-3161, hsa-miR-3162-3p, hsa-miR-3163, hsa-miR-3165, hsa-miR-3177-5p,
hsa-miR-3189-5p, hsa-miR-3192-5p, hsa-miR-3198, hsa-miR-320a-3p, hsa-miR-324-5p, hsa-miR-326, hsa-miR-328-5p, hsa-miR-330-5p, hsa-miR-335-5p, hsa-miR-33b-5p, hsa-miR-34a-3p, hsa-miR-3612, hsa-miR-3617-3p, hsa-miR-3619-3p, hsa-miR-3619-5p, hsa-miR-3622b-5p, hsa-miR-3650, hsa-miR-365a-3p, hsa-miR-365b-3p, hsa-miR-3662, hsa-miR-3666, hsa-miR-3668, hsa-miR-373-3p, hsa-miR-382-5p, hsa-miR-383-5p,
hsa-miR-3916, hsa-miR-3919, hsa-miR-421, hsa-miR-425-3p, hsa-miR-4257, hsa-miR-4273, hsa-miR-4277, hsa-miR-4284, hsa-miR-4291, hsa-miR-4295, hsa-miR-4300, hsa-miR-4309, hsa-miR-4311, hsa-miR-4314, hsa-miR-4433a-3p, hsa-miR-4436a, hsa-miR-4447, hsa-miR-4455, hsa-miR-4472, hsa-miR-4477a, hsa-miR-4495, hsa-miR-4504, hsa-miR-4510, hsa-miR-4534, hsa-miR-4536-5p,
hsa-miR-454-3p, hsa-miR-455-3p, hsa-miR-4638-5p, hsa-miR-4643, hsa-miR-4646-5p, hsa-miR-4650-5p, hsa-miR-4666a-5p, hsa-miR-4668-5p, hsa-miR-4670-3p, hsa-miR-4677-5p, hsa-miR-4687-5p, hsa-miR-4690-3p, hsa-miR-4726-3p, hsa-miR-4739, hsa-miR-4747-5p, hsa-miR-4756-5p, hsa-miR-4758-3p, hsa-miR-4762-5p, hsa-miR-4768-3p, hsa-miR-4772-3p, hsa-miR-4772-5p, hsa-miR-4784, hsa-miR-4793-5p, hsa-miR-4797-5p, hsa-miR-485-3p,
hsa-miR-493-5p, hsa-miR-495-5p, hsa-miR-5000-3p, hsa-miR-500a-3p, hsa-miR-500a-5p, hsa-miR-501-3p, hsa-miR-501-5p, hsa-miR-5010-3p, hsa-miR-502-3p, hsa-miR-504-3p, hsa-miR-513c-5p, hsa-miR-514b-5p, hsa-miR-5196-3p, hsa-miR-5196-5p, hsa-miR-5197-3p, hsa-miR-539-3p, hsa-miR-542-3p, hsa-miR-548a-3p, hsa-miR-548a-5p, hsa-miR-548ab, hsa-miR-548ad-5p, hsa-miR-548ae-5p, hsa-miR-548aj-5p, hsa-miR-548ak, hsa-miR-548am-5p,
hsa-miR-548ap-5p, hsa-miR-548aq-5p, hsa-miR-548ar-3p, hsa-miR-548ar-5p, hsa-miR-548as-3p, hsa-miR-548as-5p, hsa-miR-548au-5p, hsa-miR-548av-3p, hsa-miR-548av-5p, hsa-miR-548aw, hsa-miR-548ay-5p, hsa-miR-548az-3p, hsa-miR-548b-5p, hsa-miR-548bb-5p, hsa-miR-548c-3p, hsa-miR-548c-5p, hsa-miR-548d-5p, hsa-miR-548e-3p, hsa-miR-548f-3p, hsa-miR-548f-5p, hsa-miR-548g-5p, hsa-miR-548h-5p, hsa-miR-548i, hsa-miR-548j-3p, hsa-miR-548j-5p,
hsa-miR-548k, hsa-miR-548l, hsa-miR-548n, hsa-miR-548o-3p, hsa-miR-548o-5p, hsa-miR-548p, hsa-miR-548w, hsa-miR-548x-5p, hsa-miR-548y, hsa-miR-5582-3p, hsa-miR-5584-3p, hsa-miR-5588-3p, hsa-miR-559, hsa-miR-5591-5p, hsa-miR-568, hsa-miR-5683, hsa-miR-5685, hsa-miR-5692a, hsa-miR-5699-5p, hsa-miR-574-5p, hsa-miR-576-3p, hsa-miR-577, hsa-miR-591, hsa-miR-599, hsa-miR-6074,
hsa-miR-6077, hsa-miR-6127, hsa-miR-6129, hsa-miR-6130, hsa-miR-6133, hsa-miR-6134, hsa-miR-619-5p, hsa-miR-625-5p, hsa-miR-642b-5p, hsa-miR-650, hsa-miR-6506-5p, hsa-miR-6507-3p, hsa-miR-6511a-5p, hsa-miR-6512-3p, hsa-miR-664a-3p, hsa-miR-6720-5p, hsa-miR-6726-5p, hsa-miR-6733-5p, hsa-miR-6735-3p, hsa-miR-6739-3p, hsa-miR-6739-5p, hsa-miR-6741-3p, hsa-miR-6746-5p, hsa-miR-6770-5p, hsa-miR-6771-5p,
hsa-miR-6782-5p, hsa-miR-6795-5p, hsa-miR-6804-3p, hsa-miR-6807-3p, hsa-miR-6818-5p, hsa-miR-6821-5p, hsa-miR-6844, hsa-miR-6849-3p, hsa-miR-6859-5p, hsa-miR-6866-5p, hsa-miR-6867-5p, hsa-miR-6873-5p, hsa-miR-6880-5p, hsa-miR-6881-5p, hsa-miR-6883-3p, hsa-miR-6885-5p, hsa-miR-6887-5p, hsa-miR-6890-3p, hsa-miR-7-5p, hsa-miR-7106-5p, hsa-miR-7109-5p, hsa-miR-7156-5p, hsa-miR-7515, hsa-miR-761, hsa-miR-765,
hsa-miR-7977, hsa-miR-8054, hsa-miR-8071, hsa-miR-8082, hsa-miR-8485, hsa-miR-877-5p, hsa-miR-9-5p, hsa-miR-920, hsa-miR-922, hsa-miR-92a-2-5p, hsa-miR-939-5p, hsa-miR-96-5p
